# PMC5310278-12864 2016 3260 MOESM2 ESM.xls-GSE42568 UP 20160519 Edited t-Table S2 Differentially Expressed Genes From ER-positive Breast Cancer Versus Normal GSE42568

Organism: Homo sapiens
Source: Enrichr library Rummagene signatures
Set type: gene sets mined from supplementary tables of open-access papers
Resource: https://rummagene.com/

Labelled up (1231):
ABAT, ABCA3, ABCC3, ABCC5, ABCG1, ABHD11, ABHD2, ABI2, ACTN4, ADAM8, ADAR, ADGRG1, ADNP, ADSS2, AEBP1, AFDN, AFF4, AGPAT5, AGR2, AHCY, AKAP10, AKAP8, AKAP8L, ALCAM, ALDH18A1,
ALDH3B2, ALMS1, AMMECR1, ANK3, ANKHD1, ANKHD1-EIF4EBP3, ANKRD10, ANKS1B, ANKZF1, ANXA9, AP1G1, AP1G2, AP1M2, AP2B1, AP3D1, APEX2, APH1A, API5, APOBEC3B, APOBEC3D, APOBEC3F, APOBEC3G, APOBEC3H, APP, AR,
ARF1, ARF3, ARFGAP1, ARFGEF1, ARFIP2, ARHGEF10, ARHGEF2, ARMC8, ARNT2, ARPC5L, ASB13, ASCL2, ASNS, ASPM, ASTN2, ASXL1, ASXL2, ATAD2, ATAD3A, ATAD3B, ATAD3C, ATG16L1, ATP13A1, ATP13A2, ATP1A1,
ATP1B1, ATP2A2, ATP2A3, ATP5F1C, ATP5IF1, ATP6AP1, ATP6V0B, ATP8B1, AURKA, AUTS2, B3GALNT1, B3GAT3, B4GALT3, BACE2, BAG1, BAIAP2, BAMBI, BANF1, BARD1, BCAS1, BCCIP, BCL2L1, BCL2L11, BCL3, BCOR,
BGN, BICD1, BICDL1, BIK, BIRC5, BLNK, BMPR1B, BRD2, BRD3, BRMS1, BRWD1, BSPRY, BST2, BUB1B, BUB1B-PAK6, BUB3, BZW2, CA12, CABYR, CACNA1D, CACNA2D2, CACNB3, CAD, CALD1, CALML5,
CALU, CAMK2N1, CAND1, CANT1, CAPG, CAPN1, CARD10, CASP2, CASZ1, CBFA2T2, CBLC, CBR4, CBS, CBX2, CBX4, CBX5, CCDC14, CCN4, CCNA2, CCNB1, CCNB2, CCND1, CCNE2, CCNF, CCT3,
CD24, CD2BP2, CD44, CD9, CDC20, CDC25B, CDC42SE1, CDC50B, CDC7, CDCA3, CDCA4, CDCA8, CDCP1, CDH1, CDH3, CDK5RAP3, CDKN3, CDS1, CDT1, CEACAM1, CEACAM5, CEACAM6, CEACAM7, CELSR1, CELSR2,
CELSR3, CENPA, CENPF, CENPM, CEP164, CEP55, CFB, CFDP1, CHD1L, CHD2, CHD3, CHD4, CHD7, CHD8, CHKA, CHML, CIRBP, CKAP4, CKS2, CLBA1, CLDN3, CLDN4, CLDN7, CLEC11A, CLGN,
CLK2, CLK4, CLMN, CLSTN1, CNKSR1, CNNM4, CNOT7, CNTNAP2, COBL, COG2, COL10A1, COL11A1, COL13A1, COL16A1, COL1A1, COL1A2, COL4A5, COL5A1, COL5A2, COL7A1, COL8A2, COMP, CORO1B, CORO2A, CPNE1,
CPSF1, CPSF6, CRABP2, CREB3L1, CRIP1, CRIP2, CROT, CSAD, CSK, CSNK1A1, CSNK1D, CSPP1, CST6, CSTF3, CTBP2, CTNND1, CTPS2, CTSD, CTTN, CXADR, CXCL10, CXCL11, CXCR4, CYB561, CYFIP2,
CYP2R1, CYP51A1, DACH1, DCUN1D1, DCUN1D2, DDAH1, DDR1, DDX11, DDX11L8, DDX12P, DDX31, DDX50, DDX52, DDX56, DEF6, DENR, DEPDC1, DGCR2, DGCR8, DGKD, DGKE, DGKQ, DHCR24, DHCR7, DIAPH1,
DIDO1, DKC1, DKK3, DLG1, DLG3, DLG5, DNAJC1, DNAJC12, DNAJC7, DNAJC9, DNALI1, DNMT1, DNMT3A, DNMT3B, DOCK5, DPP3, DSC2, DSG2, DSP, DTL, DTX3, DUSP4, DUSP5, DUSP8, E2F8,
E4F1, ECE2, ECT2, EEF1A2, EEIG1, EFHC1, EFHD1, EFNA1, EFNA4, EGLN3, EHF, EHMT2, EIF2AK1, EIF2AK3, EIF2B5, ELAPOR1, ELAVL2, ELF3, ELMO3, ELOVL2, EML2, EMP2, ENAH, ENC1, ENO2,
ENSA, ENTPD6, ENTR1, EOLA1, EOLA2, EP400, EPB41L5, EPHB3, EPHB4, EPN3, EPPK1, EPS8L1, EPS8L2, ERBB2, ERBB3, ERBB4, ERG28, ESPL1, ESR1, ETNK1, ETNK2, EVL, EWSR1, EXOC7, EXOSC1,
EXOSC4, EZH2, F11R, F12, F2RL1, F2RL2, FAAH, FADD, FAM111A, FAM234B, FANCF, FANCG, FANCL, FARP1, FASTKD4, FBN2, FBP1, FBXO2, FBXO41, FBXO46, FDXR, FEN1, FGFR3, FGFR4, FJX1,
FKBP4, FLNB, FN1, FNBP1, FNBP1L, FNBP4, FOXA1, FOXK2, FOXM1, FOXP1, FUBP1, FUS, FUT8, FXYD3, FZD2, FZD3, GAA, GABBR1, GAK, GALE, GALNT10, GALNT2, GALNT3, GALNT6, GALNT7,
GART, GATA2, GATA3, GCAT, GCH1, GDAP1, GDF15, GFRA1, GFUS, GGA3, GGT1, GGT2P, GGT3P, GGTLC1, GGTLC2, GGTLC3, GINS1, GINS2, GLI3, GMDS, GNAS, GOLGA2, GON4L, GOT2, GP2,
GPC1, GPR157, GPR27, GPR39, GPRC5A, GPSM2, GRAMD1C, GRB10, GREB1, GRHL2, GRP, GRTP1, GSPT1, GSR, GTF3A, GTF3C1, GTF3C4, H1-0, H2AC25, H2AC4, H2AC8, H2AX, H2BC13, H2BC5, H3C13,
H3C14, H3C15, H3C2, HACD3, HDAC1, HDGF, HELLS, HERC6, HES1, HGS, HHAT, HIP1R, HK1, HMG20B, HMGA1, HMGB3, HMGN1, HMMR, HOOK1, HOXC10, HPN, HPRT1, HS6ST1, HSD17B7, HSPA1A,
HSPA2, HSPBP1, HYOU1, IDH2, IER3, IFI30, IFT122, IFT140, IGF1R, IGFBP2, IGSF3, IKBKB, IL17RB, ILF3, IMMT, INAVA, INHBA, INPP4B, INTS7, IPO4, IPO9, IQCE, IQCK, IRF3, IRF6,
IRF7, IRX5, ISG15, ISG20, ISG20L2, ISYNA1, ITGA2, ITGA3, ITGB4, ITGB6, ITGB8, ITPR1, ITPR3, JARID2, JPT1, JUP, KATNIP, KCNK1, KCNS3, KCTD15, KCTD3, KCTD5, KHDC4, KIAA0319L, KIAA1217,
KIF11, KIF20A, KIF22, KIF23, KIF2C, KIF3A, KIF4A, KIF4B, KIF5C, KIFC1, KNL1, KNTC1, KRAS, KRT18, KRT19, KRT7, KRT8, LAMA5, LAPTM4B, LCMT1, LDB1, LEF1, LIG1, LIG3, LIMK2,
LLGL2, LMNB1, LMNB2, LMO7, LMTK2, LPP, LRBA, LRCH3, LRIG2, LRP2, LRPPRC, LRRC1, LRRC15, LRRC8E, LRRFIP1, LSG1, LSR, LUC7L, LUC7L2, LY6E, LYPD3, MACROH2A1, MAD2L1, MAGED1, MAGED2,
MAP3K13, MAP3K9, MAP4K4, MAP7, MAPK13, MAPKAPK2, MAPT, MARCKSL1, MATCAP2, MATN3, MAZ, MB, MCM2, MCM4, MDC1, MDK, MDM4, MED25, MELK, MELTF, MEN1, METRN, METTL1, METTL3, MFAP2,
MGAT4A, MGP, MICA, MICAL1, MICAL2, MICB, MID1, MIF, MKI67, MLLT11, MLLT3, MLPH, MMP1, MMP11, MMP13, MMP3, MMP9, MORC2, MORF4L2, MPZL1, MST1, MST1L, MST1R, MSX2, MTA1,
MTF2, MTG1, MTHFD2, MTUS1, MUC1, MX1, MX2, MYB, MYBL1, MYBL2, MYH9, MYO10, MYO1D, MYO5C, MYO6, MZF1, NACA, NADSYN1, NANS, NASP, NAT1, NAT10, NAT2, NAV2, NBEAL2,
NCAPG, NCOA3, NDE1, NDUFS8, NEBL, NECTIN2, NEK2, NETO2, NFATC2IP, NFKBIE, NHERF1, NIPSNAP1, NKTR, NLK, NME1, NME3, NME7, NONO, NPAS2, NPDC1, NR2F2, NR2F6, NRIP3, NSD2, NSF,
NSUN5, NSUN5P2, NSUN6, NSUN7, NUMA1, NUP210, NUP62, NUSAP1, NVL, OAS3, OBSL1, OFD1, OGA, OGT, OTUD7B, OVOL1, OVOL2, P2RX4, P4HB, PADI2, PAFAH1B3, PAICS, PAIP1, PAK4, PAK6,
PAQR4, PAQR6, PARD6B, PARP12, PATJ, PATZ1, PAWR, PBK, PBX1, PCBP2, PCGF2, PCLAF, PCNX2, PCSK6, PCYOX1L, PDCD6, PDIA3, PDIA4, PDIA5, PDK3, PDLIM5, PDPK1, PDPK2P, PDZK1IP1, PERP,
PEX11B, PFKFB4, PGGHG, PHF20L1, PHKA1, PHKG2, PHLDA2, PIAS3, PIK3C2A, PIK3R2, PIK3R3, PILRB, PKP4, PLAU, PLEK2, PLEKHA6, PLEKHB1, PLEKHF2, PLK2, PLP2, PLPP2, PLS1, PLXNA1, PLXNB2, PMAIP1,
PNN, POGK, POGZ, POLB, POLD1, POLE, POLR1B, POLR1C, POLR2H, POLR2J, POLR2J2, POLR2J3, POLR3K, POSTN, POU2F3, PPA2, PPAT, PPFIA1, PPFIA3, PPFIBP1, PPIA, PPIL2, PPM1H, PPP1CA, PPP1R10,
PPP1R13L, PPP1R14B, PPP1R9A, PPP4C, PPT1, PRC1, PRDX2, PRKCI, PRKCZ, PRKD2, PRKRA, PRLR, PRMT1, PRP4K, PRPF19, PRPF3, PRPF38B, PRR11, PRR14, PRRG4, PRSS23, PRSS8, PSD3, PSD4, PSG1,
PSG3, PSG4, PSG6, PSG7, PSG8, PSG9, PSMA5, PSMB7, PSME2, PSME4, PSRC1, PTCD3, PTK2, PTK6, PTOV1, PTP4A3, PTPA, PTPN1, PTPRF, PTPRJ, PTPRK, PTTG1, PTTG1IP, PTTG2, PTTG3P,
PUS1, PUS7, PYCARD, PYCR1, PYCR3, QPRT, RAB11FIP3, RAB15, RAB17, RAB25, RAB26, RAB27B, RAB31, RAB3D, RAB3GAP2, RAB40C, RAB6A, RAB6C, RAB6D, RABEP2, RACGAP1, RACK1, RAD51AP1, RAD9A, RAE1,
RAF1, RAI1, RAI14, RALGPS1, RALGPS2, RALY, RAMP1, RANGAP1, RAP1GAP, RARA, RASAL2, RASGRP1, RASSF7, RBBP4, RBBP6, RBM12B, RBM14, RBM14-RBM4, RBM15, RBM25, RBM4, RBMX, RCC1, RECQL4, REEP1,
REPS2, RET, RFX5, RGL2, RGS16, RGS4, RHBDD3, RHBDF1, RHOD, RHOH, RHOT2, RIPK4, RMI1, RNASEH2A, RND1, RNF24, RNF40, RNF43, ROGDI, RORC, RPAIN, RPL17, RPL37A, RPL37AP8, RPL7,
RPS21, RPS24, RPS6KA1, RPS6KB2, RRBP1, RREB1, RRM2, RTN4, RUNX1, RUNX2, RUSC1, RUVBL2, S100A14, SAC3D1, SALL2, SAMD4B, SCARB2, SCNN1A, SCRIB, SDC1, SDC4, SDCCAG8, SEC14L2, SEC23B, SEC61A1,
SEC61A2, SEMA3F, SEMA4C, SEPHS2, SEPTIN9, SERPINA1, SERPINA3, SERPINB6, SETD1B, SETD4, SETD5, SETDB1, SF1, SFI1, SFN, SFPQ, SGPL1, SH3BP4, SHANK2, SHB, SHCBP1, SHMT2, SHROOM2, SHTN1, SIDT1,
SINHCAF, SIPA1L3, SIRT7, SLC11A2, SLC12A2, SLC12A7, SLC12A8, SLC16A3, SLC16A5, SLC16A6, SLC1A2, SLC1A4, SLC20A1, SLC25A15, SLC26A6, SLC2A1, SLC2A10, SLC35A2, SLC35D1, SLC35E2A, SLC35E2B, SLC35H1, SLC37A1, SLC38A1, SLC39A4,
SLC39A6, SLC44A4, SLC4A8, SLC67A1, SLC6A6, SLC7A1, SLC7A11, SLC7A5, SLC9A1, SMARCA4, SMARCC1, SMC4, SMYD3, SNRPA1, SNRPB, SORBS2, SORD, SORL1, SOX12, SOX4, SOX9, SP110, SP3, SPACDR, SPAG1,
SPAG4, SPAG5, SPATS2, SPDEF, SPG7, SPHK1, SPINT1, SPINT2, SPP1, SPPL2B, SQLE, SRD5A1, SRPK1, SRRM2, SS18L1, SSH3, SSX2IP, ST14, ST3GAL1, ST6GALNAC2, ST6GALNAC5, STAP2, STARD3, STAT1, STC1,
STC2, STIL, STK32B, STK4, STMN1, STMN3, STRAP, STX3, STX6, STXBP2, SULF1, SUSD4, SUSD6, SUZ12, SYCP2, SYMPK, SYNGR2, SYNJ2, SYT12, SYT13, SYT17, SYTL2, TACC3, TACSTD2, TAF15,
TAF1C, TAF4, TAGLN2, TANC2, TAP1, TAPBP, TARBP1, TARDBP, TBC1D9, TBCD, TBX3, TCF3, TCIRG1, TDG, TELO2, TENT2, TENT5C, TESMIN, TFAP2A, TFAP2C, TFF1, TFF3, TFPT, TGFBR1, TGIF2,
TGOLN2, THBS2, THOP1, THRAP3, THSD4, TIA1, TIAM1, TIMELESS, TIMP1, TJP3, TK1, TLE3, TMC5, TMED10, TMED3, TMED9, TMEM121, TMEM132A, TMEM134, TMEM158, TMEM267, TMEM41B, TMEM97, TMF1, TMPO,
TMPRSS2, TMPRSS3, TNC, TNFRSF12A, TNK2, TNNT1, TOMM34, TOP2A, TP53I11, TPBG, TPD52, TPM1, TPM3, TPM4, TPX2, TRA2A, TRAF4, TRAF5, TRAFD1, TRAK1, TRERF1, TRIB3, TRIM14, TRIM25, TRIM26,
TRIM28, TRIM36, TRIM45, TRIO, TRIP13, TRPM4, TRPS1, TSLIG3A, TSPAN1, TSPAN13, TSPAN5, TSPOAP1, TTC22, TTK, TTLL12, TUFT1, TYMS, U2AF1, U2AF2, UBAP2L, UBE2C, UBE2D3, UBE2I, UBE2Z, UBTF,
UCK2, UGCG, USP21, USP32, USP34, USP36, USP6, VAMP1, VAMP8, VANGL1, VARS1, VAV2, VAV3, VDR, VEZF1, VGLL4, VPS13B, VPS13D, VPS37A, VPS37B, VPS37C, VPS8, VTCN1, VWA1, WDR1,
WDR4, WDR46, WDR6, WEE1, WFDC2, WNK1, WRNIP1, WSB1, WWC1, XBP1, XPO1, XPO7, XYLT2, YARS1, YME1L1, YTHDC2, YTHDF1, YY1AP1, ZBTB20, ZBTB35, ZBTB48, ZDHHC11, ZDHHC11B, ZDHHC13, ZFAND6,
ZFTRAF1, ZFYVE16, ZKSCAN1, ZMYM2, ZNF207, ZNF217, ZNF239, ZNF263, ZNF266, ZNF267, ZNF281, ZNF3, ZNF444, ZNF451, ZNF467, ZNF561, ZNF562, ZNF606, ZNF623, ZNF629, ZNF638, ZNF670, ZNF692, ZNF764, ZNF768,
ZNF836, ZNF841, ZNF880, ZWILCH, ZWINT, ZXDC

Study: PMC5310278, GSE42568
